uropod
Xenopus laevis, Gene Ontology annotations

A membrane projection with related cytoskeletal components at the trailing edge of a cell in the process of migrating or being activated, found on the opposite side of the cell from the leading edge or immunological synapse, respectively.

Identifier: GO:0001931
Synonyms: uropodium
Parent terms: is a plasma membrane bounded cell projection; part of cell trailing edge
Aspect: cellular component
Evidence codes: IEA electronic annotation

Genes annotated directly: located in, IEA (5):
dnm1.S dnm2.L dnm2.S pstpip1.L pstpip1.S
